# amyloid-beta clearance

Organism: Homo sapiens
Source: miEAA, miRPathDB GO Biological process mature

microRNAs (5):
hsa-miR-145-5p hsa-miR-9-5p hsa-miR-199a-5p hsa-miR-140-5p hsa-miR-3175
